Organism: Homo sapiens
Source: Gene Ontology annotations
Aspect: molecular function
Evidence codes: IBA biological aspect of ancestor; IDA direct assay; IEA electronic annotation

Genes annotated directly (2):
- PADI2: enables, IBA
- PADI4: enables, IDA PMID:16567635; IDA (part of negative regulation of heterochromatin formation; part of neutrophil extracellular trap formation) PMID:19153223; IDA PMID:25622091; IBA; 1 more

GO term: histone arginine deiminase activity
Catalysis of the reaction: H2O + histone 3 L-arginyl = histone 3 L-citrullyl + NH4+, resulting in histone citrullination.
Identifier: GO:0140794
Synonyms: histone-arginine deiminase activity
Parent terms: is a protein-arginine deiminase activity; is a histone modifying activity
Child terms with annotated genes: histone H3 arginine deiminase activity (2)
